dynein intermediate chain binding
Xenopus tropicalis, Gene Ontology annotations

Binding to an intermediate chain of the dynein complex.

Identifier: GO:0045505
Parent terms: is a protein binding
Aspect: molecular function
Evidence codes: IBA biological aspect of ancestor; IEA electronic annotation

Genes annotated directly (2):
- dynlrb1 (dynein light chain roadblock-type 1): enables, IEA; IBA
- dynlrb2 (dynein light chain roadblock-type 2): enables, IEA; IBA

Genes annotated directly: enables, IEA (18):
dnah1, dnah10, dnah11, dnah12, dnah14, dnah2, dnah3, dnah5, dnah6, dnah7, dnah9, dnhd1, dync2h1, LOC100488102, LOC100488188, LOC100490346, LOC100497007, LOC100497531

Genes annotated directly: enables, IBA (10):
bicd1, dnaaf5, dnaaf6, dynll1, dynll2, dynlt1, dynlt2b, dynlt4, dynlt5, LOC100498184
